Organism: Homo sapiens
Source: Harmonizome dataset Pathway Commons Protein-Protein Interactions
Set type: interacting protein
Association: protein-protein associations from low-throughput or high-throughput protein-protein interaction data
Measurement: association by data aggregation

Genes (14):
ERLEC1, PTCH2, SEL1L, PTCH1, P4HB, HHAT, SMO, VCP, DERL2, HHIP, ADAM17, NOTUM, SYVN1, OS9

Gene set: DHH
desert hedgehog. This gene encodes a member of the hedgehog family. The hedgehog gene family encodes signaling molecules that play an important role in regulating morphogenesis. This protein is predicted to be made as a precursor that is autocatalytically cleaved; the N-terminal portion is soluble and contains the signalling activity while the C-terminal portion is involved in precursor processing. More importantly, the C-terminal product covalently attaches a cholesterol moiety to the N-terminal product, restricting the N-terminal product to the cell surface and preventing it from freely diffusing throughout the organism. Defects in this protein have been associated with partial gonadal dysgenesis (PGD) accompanied by minifascicular polyneuropathy. This protein may be involved in both male gonadal differentiation and perineurial development. [provided by RefSeq, May 2010] (NCBI Entrez Gene Database, 50846)
Link: http://www.ncbi.nlm.nih.gov/gene/50846
